Gene list: Hemorrhage (part 1 of 2)
Species: Homo sapiens
Database: Harmonizome dataset CTD Gene-Disease Associations
Description: loss of blood from the vascular compartment to the exterior or into nonvascular body space as a result of rupture or severance of the blood vessels (Mammalian Phenotype Ontology, MP_0001914)
Link: http://ctdbase.org/detail.go?type=disease&acc=MESH:D006470
Set type: disease
Association: gene-disease associations by manual literature curation
Measurement: association by literature curation

Genes (6083):
FERMT3, ITGB3, FOS, IL11, P2RY12, PLAU, PLAT, VKORC1, F2, F7, REN, POMC, PODXL, SERPINA1, BDKRB2, CYP2C9, CASP3, TNF, BAX, BCL2, IL1B, IL6, TGFB1, CAT, PTGS2,
NOS2, VEGFA, MPO, RELA, ABCB1, CASP9, HMOX1, TP53, JUN, SOD2, CASP8, MAPK1, NFKBIA, FAS, CCL2, MAPK3, AGT, PPARG, EGR1, CXCL8, CDKN1A, DDIT3, IFNG, MYC, MMP9,
NFKB1, AKT1, BCL2L1, IL10, GPX1, ICAM1, PARP1, MMP2, COL1A1, IL4, ALB, CYCS, SOD1, IGF1, GSTP1, FN1, NQO1, MAPK14, EGFR, SERPINE1, TNFSF10, VCAM1, STAT3, LHB, CCND1,
CYP1A2, IL1A, NOS3, THBS1, ABCC2, HSPB1, GSK3B, HSPA8, DUSP1, JUNB, CYP3A4, GAPDH, H2AX, MAPK8, VIM, TNFRSF1A, EDN1, NR3C1, UGT1A1, PCNA, CD44, RB1, ABCC3, IL2, ATF3,
TFRC, CTNNB1, CXCL1, SPARC, HSPA5, CYP1A1, KRT8, GSR, CASP7, BNIP3, EIF4EBP1, FASLG, ACTA2, F3, SPP1, NPPB, TIMP1, ALDH1A1, PRL, MGMT, ABCG2, NFE2L2, PMAIP1, GADD45A, CDKN1B,
AIFM1, MCL1, HIF1A, CEBPB, ALDH2, BDNF, XIAP, CYP2E1, BIRC5, BCL2L11, ABCC1, CCN2, CTSB, GCLM, TXNRD1, XDH, FGF2, BAK1, BID, MAPK9, FSHB, CASP1, NGF, ODC1, GSTM1,
CFLAR, TH, G6PD, CDH1, IL12B, TLR4, CASP2, DDIT4, CLU, CDKN1C, TNFRSF10B, CCL3, CREB1, MDM2, ABCC4, TRIB3, PRDX2, HGF, CDK2, PLG, APP, HBB, HSPA1A, LPL, ABCB11,
CSF2, ACTB, ID2, CAV1, C3, KDR, STAT1, ANXA1, CD14, PRDX6, TIMP2, UCP2, COL3A1, COL18A1, JAK1, RPS6KB1, SQSTM1, CYP1B1, GSTT1, INS, TIMP3, PRKCD, APAF1, SLC2A1, MMP13,
APEX1, GFAP, CYBB, HSF1, ENC1, BAD, MAP2K2, FOSL2, IGFBP3, CCNB1, CXCL2, SRM, PTGS1, MMP3, PPP1R15A, SERPINH1, EDNRB, IL1RN, COL1A2, GPX4, CXCL12, STAR, TNFRSF11B, NCF1, CD86,
ACO2, F2R, GPX2, MMP1, IKBKB, BBC3, GCLC, CXCR4, ADM, FKBP5, DHCR24, CDK4, XBP1, CCND2, CD36, IL18, NOS1, S100A11, CEBPA, PECAM1, MAPT, MT1A, POR, CPT1A, UGT1A6,
ATM, GADD45G, LOX, NPPA, RRM2, BIRC3, PPARD, CES2, GSTM2, CALCA, NOX4, GPX3, PDGFB, HSPA1B, TGFB2, GSTO1, MAOA, HMGCR, LDHA, MKI67, CASP6, MAP1LC3B, PIR, CA2, PHLDA1,
PPARA, SNCA, MMP14, ESR1, SLC16A1, KRT18, ENO1, PON1, CASP12, E2F1, CTSL, CXCL10, DCXR, DES, ATF4, ATP1A1, HSPD1, TXN, MTOR, ABCA1, S100A4, IGFBP5, ANGPTL4, GRINA, CKB,
LDLR, EGF, CAPN2, BTG1, CREM, GSN, CDK1, CCNA2, SLC22A7, ABCC5, MGST1, MAP1B, TRAF2, CRP, MAP2K1, PLA2G4A, TNFSF11, SLC22A2, PAICS, TMEM97, SLC46A1, EIF2AK3, PRKCE, NCF2, S100B,
CALB1, FASN, NUPR1, CRYAB, LBP, CBR1, UCHL1, PRKAA1, CX3CL1, PCK1, EPO, NR1I2, INHBA, APOA1, GDF15, GSTA4, ANXA2, CYBA, ID3, APOE, SERINC3, SHMT2, PDIA3, GJA1, LCN2,
CHUK, GAMT, BIRC2, FDFT1, FOXO3, SQLE, CDC25B, CYP3A5, TNNI3, CCL5, IGFBP2, GSTA2, ERP29, FABP4, CCND3, UCP1, FYN, GSTA3, HES1, KLF4, JUND, FOSL1, FOXO1, SCD, ERBB3,
NPY, VASP, DMAC2L, CITED2, CP, FGF1, ARG1, ETS2, ACO1, TAC1, CFTR, GSTA1, VCL, NDRG2, CKM, ITGB1, CAMK2A, VDAC1, AHR, NINJ1, PTK2, MBP, FMO1, GSTM3, CHEK1,
PTPRF, FOSB, SIRT1, NAA38, AR, GADD45B, GNAI2, CCNG1, MGLL, ERRFI1, GPT, SLC7A11, CYP2B6, SERPINB2, TNFSF9, SLC39A8, ASNS, HDC, CRH, NR1I3, PRKCA, IGF1R, PDK4, ADORA1, PPARGC1A,
SRXN1, RELB, PDIA4, ABCC6, WEE1, KLF6, DIABLO, SRGN, PRNP, S100A9, CTSD, ASS1, CYP19A1, BCL3, RFC3, EDNRA, GPAT3, NEFH, LEP, THY1, RPS6, PDIA6, IRF9, ATF6, ALDOC,
COX4I1, TGFBR2, OCLN, ALPL, SERPINC1, HSPA2, ATP2A2, DNAJB9, ITPR1, DGAT1, SELE, PTEN, DKK1, SGK1, CYP2C19, NR1D1, THBD, THNSL2, S100A8, VNN1, CIRBP, THRA, SLC22A1, CYC1, NR4A1,
HSD11B2, PER2, AGTR1, PLAUR, YWHAG, CDC42, RGS16, ADRB2, TNFRSF12A, BAG3, MSH2, BTG2, SP1, GCH1, SLC27A2, ACTA1, HRAS, HSDL2, HSD17B4, MAP3K5, GAP43, TAGLN, PROCR, EEF1G, LMCD1,
ACACA, APOB, PER1, HMGCS2, SLC22A8, KLF2, PGF, HPRT1, DBI, ACP5, SELL, FKBP4, GLRX, ANGPT1, IGF2, GCHFR, CMBL, TNC, SLC3A2, CHAC1, PROC, TJP1, GEM, SFTPB, BACE1,
TUBB, DCT, OTC, ACOT4, HSP90AA1, DUSP10, FADS2, S100A6, BCAR3, INSIG1, SELP, METRN, S100A10, PRKCZ, LYZ, RND1, LGALS3, HERPUD1, LIF, GAD1, ADORA2A, PDGFRB, ALAS2, MAP2K3, TFPI,
HSP90B1, APOA4, PLIN2, ST3GAL6, TOP2A, IL5, NDRG1, MAPK10, AK4, ALDOA, BOK, CALR, ESD, MT1X, C1S, MAFF, ECHS1, CCNE1, TRAF6, FOXQ1, EIF4A2, IFRD1, TYMS, MYADM, ABCG1,
ENO3, ATF5, PGR, RAD51, H1-10, GDNF, PTK2B, YWHAE, SLC40A1, GGT1, TXNL1, ECI2, CD151, HSP90AB1, CLDN1, SDC2, VCAN, CFI, SREBF1, EEF1A1, HADH, RAC1, C1QBP, UBE2N, MCM4,
ERN1, TGFA, BACH1, RPS19, PRLR, DUSP6, PDK1, TGIF1, FLT1, ATP2A1, NR4A2, GNAS, PGD, ARL6IP1, RPS14, NT5E, NES, KEAP1, GH1, PTGES, ID1, NR2F1, PROS1, ACHE, ALAD,
MYH7, DNMT1, IRS1, EIF2B4, CPS1, FADD, AKR1C3, ITGAM, TXNIP, PON2, COL5A2, SNAI2, VLDLR, ACTG2, EGR2, SERPINA6, SFXN1, ADCY9, SLC22A5, SERPING1, MIF, CBR3, LITAF, NET1, RPS3A,
HSPB6, TTL, CHEK2, CREBBP, OSMR, GPAM, PTGDS, EIF2A, CYP11A1, ME1, GPER1, ACADL, FBXO32, ANXA4, VDR, COL2A1, KDELR2, HTRA1, DEXI, CDCA7, PSMC3, MT-CO2, G0S2, IL2RA, PLCB1,
HSD11B1, CAP2, PIK3R3, HIGD1A, BCL10, SUCLG1, XRCC1, HK2, KLF5, MMP7, SPHK1, ADAMTS1, SOX9, SERPINE2, TNFAIP3, MGP, NACC2, NTN4, DOK4, TTR, GLUL, C4B, GLDC, B2M, PCDH7,
LSP1, ARRDC3, TAX1BP3, PRKCB, DNMT3B, CBS, MT2A, NRP1, FGA, MCM2, SLC10A1, IL12A, ERBB2, TP53I3, NBN, RAMP2, DUSP5, UGT2B17, FDPS, DPYD, SBSPON, DDAH2, IL33R, EIF2S1, GSS,
PHLDA2, PGAM1, NFIB, HMGCS1, LEPR, SLCO2A1, LOXL1, FANCD2, FAH, F8, EPHX1, ADRB1, GATA3, ADIPOR2, PHYH, PDLIM7, GFRA1, ADIPOQ, ENPP1, SAT1, ANXA5, PYGL, ECI1, IDI1, PKLR,
RBP1, GRN, FGFR3, SLC30A1, GJB1, TF, BGLAP, SLC2A3, TMSB4X, BCL2L2, RAB31, SLC12A3, CDO1, WNT5A, TLR2, LPIN1, EARS2, ALAS1, CCNE2, CASP4, TMBIM1, DAPK2, ATOSA, RAD17, PRDX1,
YWHAZ, DNAJC3, DUSP4, ADCYAP1, IER5, PTP4A1, ACSL1, ACE, UBE2D2, NRTN, IER3, ALDH3A1, RORA, CANX, SDC1, MEF2C, SLC2A5, IGFBP7, TUBA4A, CCN1, SLC22A6, TPM1, UQCR11, FST, MCM5,
TAP1, PPP3CA, UBE2D3, ZWINT, PKP2, FAAH, AGPAT5, ELMOD3, CUBN, CDKN2A, ACKR3, AVP, SLC2A2, LCAT, C8B, ATP5F1E, FZD4, TRIB2, PLP2, BLNK, IRF1, SURF4, AFP, TYMP, PRC1,
FBN1, AHCY, PDGFA, ANXA3, GNB1, AOC1, SNAI1, G6PC1, UNG, CCNG2, NBL1, VGF, RPL3, MMUT, NME4, KLF9, GHR, CD74, MSH6, IL13, MT1E, POLB, SRSF1, RIOK3, ITIH4,
CDKN2D, TCF7L2, PIK3R1, MCAM, FABP2, SOCS3, EHHADH, EPAS1, ADAM15, BCL6B, WDR26, ATP8B2, MEP1B, HBEGF, GAST, CCR5, BIN1, ASL, TMT1A, CD4, GZMA, HDAC1, SMAD2, TSHB, HNF4A,
CEBPD, AREG, ADH4, UGCG, LIPC, AKR7A3, HMGB2, CTNNBIP1, SMTN, TENT5C, ASAH1, PSMC5, ALOX15, HSPH1, NME1, COPS4, ARHGAP45, RGS2, CD40, ATF2, HSPA4, NGFR, AKR1B1, BMAL1, SLC8A1,
SLC6A6, IL3, PCSK6, CRIP2, HTRA2, CHRNA4, CDC25C, PDGFRA, KCNK5, ARHGAP5, CYP2D6, STMN1, MFGE8, KRT17, NOL3, PTMA, ARG2, BASP1, IGFBP1, ETFB, TAT, MME, SRR, MSMO1, S1PR1,
DHX16, NFATC4, CAMK2G, GPM6A, IGFBP4, PLCG1, RHOA, HPGD, UBB, COL4A2, TXN2, SLPI, CDC25A, AURKA, ACADM, NOTCH1, CDH2, HSPE1, GOT1, CPN1, TUFM, FZD2, ARL6IP5, TGFBI, MAP3K6,
ATP7A, PLOD2, BCAT1, RNASE4, COL6A3, RASD1, RHEBL1, SLC66A2, NFX1, INSR, TERT, SPTAN1, ENDOG, ASPA, NME2, DNAJB1, RHOB, BLTP3B, TGM2, RPL32, NDUFA5, ATP6AP2, SESN2, TGFBR1, NRG1,
FGFR1, ECHDC3, IL6ST, COX5A, PXN, RPL13, HPSE, BGN, TK1, FHL2, FHL1, FGF21, ABHD5, PMP22, EPOR, ATP6V1A, PIGA, OAT, MYH6, SCNN1A, PDCD4, PSAT1, CD38, MT-CO1, ABHD17A,
DHRS7B, LCMT1, CYP7A1, ABCB4, BMP4, FGFR2, CADPS2, SLC5A5, DPP4, TPD52L1, SLC4A4, NPHS1, ZFP36L2, PLD1, FABP3, SULT1A1, TBX3, ANGPT2, FMO2, ABLIM1, MYL2, CHGA, PRODH2, SRSF6, PRPSAP1,
ETS1, CAPN1, SLC2A4, PTGIS, ANKRD1, SLC75A1, PTTG1IP, PPDPF, AMDHD2, NPRL3, ATP6V1F, BRCA1, ARRDC2, MARCKSL1, SQOR, E2F8, BTG3, TNFRSF21, APOC1, HSPB3, KANK1, PEX19, SEC23A, CD2AP, TNFRSF10A,
CDKN3, ZFAND2A, BSCL2, GGH, LTBR, RIDA, RPL17, ETFDH, THRSP, TGFB3, MT1G, TOB1, DLD, COQ8A, CHAT, MVD, LTA, RREB1, CNR1, ART3, NIT1, LIMK2, PATJ, RGS4, TRADD,
KCNK1, ATP5F1D, EI24, BAAT, HSPA9, DRD2, NFKB2, NEDD9, UBC, TKT, NEFM, IGF2R, CSRP1, HCK, ABHD2, RXRA, STX3, PPP1CA, EPCAM, EREG, EFNA1, TNNT2, DSG2, MSH3, OGG1,
KYAT3, PABIR2, CREB3, PRSS16, CSK, HPS1, TSC22D3, STIP1, FBP1, KIF2C, CDC34, HDAC3, CLIC1, IREB2, FZD1, BMF, STK17B, ARF1, CCS, PTCH1, CPE, CIDEA, PTPRC, NTS, ABHD1,
TYK2, SDHD, PBX2, PCCB, MRO, GSDME, SDS, RAN, FADS1, BNIP3L, MAP3K1, RAD50, CA12, FSCN1, CAPRIN1, EBP, OGDH, TMSB10, CD69, SERPINF1, POSTN, MET, LSS, PLA2G2A, LGALS1,
DHCR7, MAPK4, GMDS, FRMD6, DTX4, HTATIP2, STAT6, CA3, TFPI2, MVP, DSP, DSC2, EPS8, E2F3, ST3GAL1, TUBA1A, AKT2, KNG1, NAP1L1, NFAT5, SLC22A4, ZFP36L1, SCARB1, VIP, CD47,
PPP2CA, TMPO, RIPK1, YWHAH, ACAA1, OGA, DLG1, MAP3K7, CRIP1, ERBB4, SPSB1, G3BP1, LRPAP1, TRIM28, SDHC, DRAM1, NDUFS5, GRB7, HAO1, GTPBP1, TRAFD1, WTAP, A2M, RELN, HOMER1,
ABL1, GPNMB, CST7, TTLL11, FTH1, SMPD1, CRISPLD2, PFKM, IRAK2, IFITM3, CDA, ARHGDIB, ACSL6, GM2A, HAO2, EZR, NR5A2, AMPD3, MUC1, MYBL2, HNRNPA2B1, GSTK1, GRIN2B, TSC22D1, GLRX3,
GNAT1, FNTB, ABHD14B, GSTT2, IRS2, LDHB, COL4A1, KIT, SOCS2, IL1R2, ITGB2, HSD3B1, CAV2, FLCN, KCNJ2, ENPEP, CDK5, DDAH1, ARHGDIA, GUCY1A1, ZC3H13, AFM, ABAT, EFHD2, PHLDA3,
LIG1, POLE2, PTGER3, TUBB6, FUCA1, CHRNE, FSTL1, RRAS2, RBPMS, AQP3, KLF10, AKR1C1, CYP17A1, PLEKHG1, CACFD1, FABP7, MDH1, SHC1, BIK, BUB1, CSF1, SH3GL3, PHKA2, C2CD2, OSTC,
LYPLAL1, RAD51C, CTNNA1, SHMT1, PRODH, PGRMC1, PLN, SOD3, ADAM10, SLC25A33, NFYA, MAP7, MAPKAPK3, ENTPD1, MAP3K12, PPP1R2, HEXA, HGD, TENT5A, NRN1, MAP2K6, MYD88, NPM1, REL, DECR1,
CYP2C8, DCN, ISYNA1, CDH13, CD8A, RHOC, NR3C2, PTPRD, PAK1, SORL1, EGR3, PDE5A, ALCAM, IL1R1, UCK2, ENO2, ATP1B1, COPG1, ELMO1, CCDC88A, EIF4H, NPC2, BAMBI, LOXL2, RAMP1,
CCT2, PRELID3B, BUB1B, FABP5, PIM1, ZEB1, POU5F1, PLP1, HIBADH, GPLD1, PTX3, AKAP12, MBNL1, HELLS, RAB4A, PAK3, TPI1, CDKN2B, PSMB2, MB, ACOX2, AS3MT, SLC25A25, TDO2, CSRP3,
ITGA5, MCM7, CD40LG, RPSA, SH3YL1, PHB1, ABCG5, ALPK2, RPS18, PPIF, OLFML3, CALD1, GRM1, RYR2, SLC37A4, IFIT2, SCN1B, COX6A1, COCH, MYL1, S100A1, ARHGEF3, MAG, MYO6, RAB3D,
RAF1, NRIP1, NREP, SLC29A1, ATP5F1A, WT1, FOLR1, GATA6, RBL2, ALKBH7, SNAPC5, FCF1, LYPD6, ATOH8, ADCK2, APOOL, FDX2, KCNH2, GCK, CTSH, PPL, TNFAIP2, KPNA2, RBP4, DHRS3,
ISG15, MAF, ABCB9, AADAT, BUB3, MTFR1, B4GALT1, SYTL2, HMGCL, PSMA6, AP2M1, BST2, CCL4, PLK2, CES1, MYCN, GATA4, GBP2, MTUS1, CAPG, FDXR, GSTA5, AKR1C2, KCNA5, TFDP2,
CCNH, PZP, SLC25A3, SLC26A2, OAF, CCNF, FCGR2B, ENPP2, UGT1A10, SLC16A6, GRB2, GRIN1, RUNX2, KIFC3, RPL4, DCAF11, ASGR2, EIF1AX, CYB561, LRP3, ZDHHC23, BECN1, KRAS, ZHX3, MAST4,
GPR107, B3GALNT2, BHLHE40, CCDC93, ELOVL6, ACTG1, CFL1, SLC25A37, FAT1, ST6GAL1, GUCY1B1, PSMD4, CLCA1, DEPP1, TNFSF4, PRKAA2, FBLN1, RRAS, IRAK1, CLIP1, TFF3, ORM1, ERCC1, SELENOP, PKM,
PSEN1, SDC4, TUBB3, PLLP, PTRH1, CYP2C18, FAABTP, EPHA2, SDF2L1, SMAD1, TFDP1, KYNU, TCP1, MYH10, NRCAM, CSF2RB, SULF1, CDC20, DPYSL3, TJP2, PSIP1, LMO7, UGP2, RHOQ, NPR1,
SRSF3, PELI1, EPHX2, BCL6, PFKFB3, DFFA, BAG1, STC1, PLAGL1, APCS, NUCB2, REPS1, RNF152, PKNOX2, ST8SIA3, RBM34, PLCXD1, UGT1A8, PPAT, BBOX1, NFE2L1, IQGAP2, PCSK2, SAMD4A, SULT1E1,
MANEA, SLC27A3, DNASE1, SEPTIN4, PABPC4, PTGER2, CAMK2B, ELN, SMOX, MALAT1, TSC2, LMNA, MCM6, HFE, PRIM2, CAVIN3, FBLN2, PSAP, TGM1, HAS2, S100P, INSIG2, UGDH, VEGFC, RGS8,
GRIA4, IGSF1, TCEA3, SAMHD1, GRIK5, COQ3, MORF4L2, CLCN4, NEU2, FABP1, PIGC, GSTZ1, COL5A1, MAP2K4, SLC25A4, SLC18A2, PTHLH, HAMP, ACAA2, CD68, TPM3, TUBA1B, RASGRP1, PINK1, COL7A1,
UQCRC2, SYK, HIVEP1, DDX17, RPS2, ATP7B, SLC20A1, EP300, ITGA2, AXL, LIPE, TNRC6A, AP1S2, CAPZB, ALDH8A1, MYO1D, SLC44A1, SMC3, ACSS2, H6PD, TNFRSF25, AGRN, ABHD4, FADS3, PTPRK,
PPP2CB, DUSP8, HMGB1, BHMT, AKR1A1, PPP1R1B, ACTC1, NR2F2, IFNGR1, SLC1A4, TRIM26, HOXC6, AQP1, GCNT2, CALU, SYNE1, EIF3B, DBF4, TPM2, RPL23, NFIC, GTF2H5, PAFAH1B3, CTNND2, UQCRB,
SRPRB, SEMA3B, VASN, APOD, PAX6, PARK7, RSPRY1, MYLK, CTH, ACACB, LYN, GPD2, SORD, SOCS1, TM4SF1, NAB2, JAG1, MCM3, BMP2, IGSF8, FAHD1, TMCC3, TRIP6, REEP1, ACOT12,
TMEM123, NRDC, MYEF2, COX6B2, HEMK1, ETHE1, SSX2IP, PKIA, PPFIBP1, MAP3K4, SERPINA10, RBM12, GCAT, ADD1, ECH1, MARCKS, PFKP, SULT2A1, PF4, KLHL24, RRAD, SORBS1, ACTN1, STOM, GPC1,
NID1, SLC4A1, STAT5B, DDB2, AGR2, KAT2B, DBN1, ATF1, MT3, GPD1, DBP, CEACAM1, DRD1, USP15, PELO, NPAS2, POLR1B, KCNB1, FILIP1L, SCG5, CISD1, NDUFS8, LY6D, CDV3, SLC7A5,
CYP51A1, PC, TRIM2, DCK, CHI3L1, SCT, MRE11, APLN, CS, ITGB4, IL15, SYNPO2, ZFPM2, OSBPL10, LILRB3, SYNJ2BP, RUNDC3B, MFSD1, ATP5F1B, CXCL9, COL12A1, SPON1, GRPEL1, PDLIM1, RAD23B,
RETSAT, MTSS1, PALLD, BLVRB, ACAT1, LAMC2, SEC31A, PMS1, ANK1, PRDM2, BCAT2, TFR2, PLPP2, NME7, MCCC2, TIMM17A, RHOBTB3, IFRD2, WNT4, CXCR2, SDHA, SLC1A5, PSMD12, ENTPD5, BDH1,
TP53INP1, GBE1, PTN, CHIC2, TMEFF1, RAB21, PIGP, CEPT1, RNPS1, SERTAD4, MRPL9, HUS1, KLF1, ATP6V0B, CHDH, NMNAT1, RCOR1, FGG, COMT, SLC11A2, DDC, ADAM19, CTSE, LIMCH1, PXMP2,
ALDH1L2, CDC14B, TUBG1, SLC20A2, WNK1, NEU1, RIT1, KLF13, GAS2, SELENOM, CCL20, ADORA3, PSMD1, PLS3, ANG, SPON2, CYP26A1, PLK1, CMPK1, BRF1, RNF183, TFF1, MGST3, IL6R, CLDN4,
IRF7, ACLY, APEH, NMT2, ENDOD1, BTF3, RAB20, SARS1, MCF2L, SLC25A13, FAM107A, PEA15, MLLT11, MYLIP, PEX11A, MAFK, RRM2B, OXTR, CROT, SIK1, IVNS1ABP, TTC23, EPG5, CDYL, H2AJ,
FGF4, LRPPRC, AIF1L, BNIP1, BICD2, YPEL3, SPTBN1, GLS, OPRK1, NEFL, UGT1A7, MADCAM1, CYP24A1, ATRX, DMD, ALDH6A1, PRDX3, ACOT1, CDH11, H3-3B, TNFAIP8, PRMT1, SRSF2, ZBTB16, MTF1,
EAF2, PLAC8, LRP5, CSTA, ACAN, GNB2, CD3D, CSNK2B, CTNNAL1, SIRT2, GPR137B, ATXN1, LHFPL6, SMOC2, HINT1, HEBP2, CD80, HSD3B2, PDE4B, MAD2L1, BMP7, EIF5, HEXB, ADA, PGLS,
AKR7A2, PHF1, IRAG2, RABGGTA, PLSCR1, PEG10, CCL22, B4GALT7, EPHB3, TLK2, SNRNP25, VAMP5, SOX17, PEX12, HACD1, RGS20, NDUFV3, MDK, HEYL, PENK, SLC4A8, MAOB, TMEM125, PPP4R3A, STS,
SLC1A2, RPS20, GRK3, NEK6, NTSR1, PFN1, SESN1, DBT, FGF8, FLOT1, CENPU, TIPIN, NUDT4, COX6B1, GABARAPL1, RAB30, TST, PLK4, ADK, VWF, RRM1, TCF4, IFIT1, CDC6, TNFRSF1B,
RARA, INSM1, P2RX5, APBB1, TMED2, CALB2, OAZ2, RHBG, TANK, PRKAR1A, PPP1R3B, RARRES2, SLC25A24, PPRC1, PLXNA2, GNG12, TPMT, BIRC6, NUDT1, PCBD1, SOX13, TMTC1, NETO2, GPCPD1, PHIP,
SFRP1, CAMK2D, ARRB2, RBBP4, AKR1D1, ACSL5, HSPB8, CPT2, ARNT, NR1H3, HLA-F, AGAP3, GRIN3B, TMEM68, TMEM108, IPO13, CYP26C1, FASTKD5, SEMA4F, GAL, PSMB3, BARD1, NOLC1, PLA2G12A, SLC4A2,
ACADSB, SSR3, SGK2, ACTR3, CRY1, KCND2, SUCLG2, UBE2C, HMG20B, AP1AR, MAP2, LMNB1, TFAM, DIO1, GRIA1, SLC66A3, GNS, ARHGAP24, PDCL3, ARPP21, SNAP29, HEXIM1, NPHP4, POLD3, RNF144B,
ROCK1, ITGB5, SFRP2, CLK1, FBXO5, WIPI1, CENPF, JPT1, EEF1A2, APOH, PFKFB4, CX3CR1, PTGFR, PRKAB1, TRIM16, CD274, CLGN, PPM1A, F11R, RRS1, GRIN2A, PSMB1, DHRS4, RPS6KA3, HTR3A,
PTGER4, CCL11, ZFP36, EEF2, ABLIM3, PPA2, DDHD1, IPO5, EZH1, SP4, ACIN1, PPP1R15B, RALGPS2, ANXA11, STXBP6, PI4K2B, RNF103, HNF1B, CARMIL1, UGT8, EXTL1, NUFIP1, GCC2, TEX9, CYFIP2,
RIF1, MAP4, EFHD1, ANP32E, NOG, SCGB1A1, PDCD5, DAXX, KLKB1, RPS6KA2, SDCBP, AZGP1, GFRA2, CDH5, PTPRO, IRF6, SEPHS2, ELOVL2, TYROBP, PGK1, PLTP, PVR, SERPINA3, HSD17B2, CDT1,
UBE2T, PPARGC1B, BDKRB1, EIF4E, CD55, HAL, ADAM17, ACADVL, TALDO1, ATR, TUBB2A, C1QA, ADD3, AVPR1A, PFN2, MAPK6, ADAM9, ADCY7, FBXO30, MMD, LRRFIP1, NABP1, HPCAL1, IL17RB, VAT1,
NFATC3, ALDH9A1, RPN2, EIF4B, GBP1, FLRT3, PRKCSH, FZD6, CDR2, CPLX1, UBE2K, MOCS1, HECA, NAIP, CDS2, BST1, RPN1, SLC48A1, SEMA4D, SKP2, GAS6, CFH, IL23A, UGT1A9, TEK,
DIPK1C, PROSER3, B3GNT9, RGP1, GRM6, TMCO1, HPS5, ESYT1, HSPB9, PLEKHM1, UBE2Z, GPR137C, CYB5R2, CRLF3, DLK2, HAVCR1, EMP2, HDAC4, SKAP2, RAPGEF4, LAMP3, TRAF4, CACYBP, NDUFV2, DDR1,
CCPG1, PPBP, DLC1, DBH, APOA2, UBE2J1, CKS2, IPO4, PPP5C, SNTG2, LGALS4, AGTRAP, PLEKHA5, TIFA, SOCS5, LGMN, GNE, RPL7, TFAP2A, AK3, EIF3A, COL8A1, SOAT1, HNRNPDL, CALM1,
MXD1, NCAM1, NEDD4L, KIF1B, GMNN, INHBE, AHNAK, CHRNB2, NR1H4, NCOA2, PHGDH, IDH1, DNMT3A, ALOX5, IL24, ALDH3A2, COL6A1, F2RL1, HSPA1L, HMOX2, ALDH1A3, TPM4, PML, PNPLA2, LTB,
CHST8, WNT6, GPC2, GTF2H3, SLC14A2, APOF, EXOSC4, FITM2, IRF2BPL, RHBDF2, NPC1L1, GPRC5B, BORA, SPPL2A, ATP2A3, ATG4B, AFMID, RFTN1, NME3, BICC1, RTCA, PEX7, ACP1, CDK8, KCNAB1,
RPL11, FAM171A1, HDGFL3, ST3GAL3, PYROXD2, SYT13, TSPAN4, HTRA3, CCL19, NASP, MXI1, GNA13, GPRC5A, TWIST1, SMC1A, DDIT4L, KDELR3, CLDN7, MMP12, THRB, XRCC5, ACOT2, SLC22A3, LTF, NAT8,
MKNK2, PDHB, GSK3A, ACADS, GPT2, PTMS, SLCO4A1, POU2F1, MASP1, CCL7, NR0B2, TTLL10, NR2E1, ZFAND5, PNMA2, ABCC12, FOXN3, TMTC2, ITGB7, RGS17, MXD3, WNT5B, TENM3, CNN2, PKP4,
ADAMTS4, COX7A2, CIDEB, CDK9, KDM4B, PANK1, CSF1R, MMP10, MCM10, DNAJB4, BRCA2, SLC36A1, ADPGK, CALM2, CTSF, FXR2, TSPYL4, IGSF3, NPY1R, HPN, GRK5, CERS4, CUEDC2, NIFK, SLC5A3,
LPO, ANK3, CHPT1, RAC3, PBX1, H2BC21, TUBB4A, MICALL2, P3H3, CPPED1, GDF11, SART3, TRIB1, AGTR2, MRAP, CCAR1, MFN2, GRIK2, IDH3B, CRIM1, PLXNB2, NCF4, GPM6B, DNAJA1, PDHA1,
ALDH5A1, CSAD, ANKRD37, MMP8, FGF10, IL10RA, UPP1, FBN2, ETV5, IVD, TREX1, IDH2, IFNA1, LIPG, LEF1, GINS1, MYH9, ADRA1B, TNFAIP6, ITGAV, ALDH1A2, EZH2, ACSL4, SRC, LAMB1,
RASA2, TFAP4, LAPTM4B, MAT2B, GRB14, PSMB10, SGMS2, MAP4K5, MYL3, TCIM, ABHD14A, EPC2, RAB43, IL15RA, MRPL2, HCN2, CNOT7, APOLD1, AIMP2, KIF20A, PTPN12, MACROD1, LHX2, PPID, ABCB6,
KIF3A, TMED9, KNL1, MYBBP1A, TBK1, GALNT3, COL15A1, SERPINF2, UQCRFS1, CYP4F2, NAA25, ANTKMT, TAF1A, RASSF1, C1QB, UGT2B7, HNRNPH1, RAC2, MRC1, EIF4G1, MSN, CELF2, GDA, SLC25A10, ILK,
METAP2, CYP27A1, UGT1A3, SYP, PSMD11, CDK2AP2, AMIGO2, TUBA8, MATN2, MAN2B1, FXYD1, LGR5, HMGN1, PDE3B, SLC23A1, TBX21, NDUFS3, COX7A1, SH3BP5, ANP32A, GNRHR, TES, LAMC1, VTN, ZBTB20,
BLM, PCSK4, CCNA1, OSTM1, SLC31A1, TMED7, MTHFD2, RND3, GRWD1, DBNDD2, G6PC3, NDUFB7, CAB39L, AP1M1, SYBU, USP25, VPS41, ING2, TMEM38B, RAB38, IKBIP, BTBD2, TUBA1C, NFKBIZ, STAT5A,
BAIAP2L1, PMM1, MPZL1, ALOX5AP, SFXN2, DCBLD2, MAL2, LRBA, RTKN, MYOG, DPP3, GPX7, PCSK5, HDAC2, NOCT, CRYZ, GAS1, KL, FGB, ITGA6, SMAD3, CGB3, KIF23, GLRB, CRYBA4,
SAMD5, ALOXE3, ACBD7, BTBD10, TMEM74, NKX2-2, CTU2, CCR2, RSRC1, USP18, EED, RFC4, EDN3, MRM3, IHH, TMX4, SMC4, TXNDC16, LHX1, NCK2, MLF2, SPP2, PNRC1, UBE2M, SELENOW,
CRMP1, ATPAF1, NRAP, SOX2, CAMK4, NDUFS7, CLDN6, MOB3B, STK24, CYP2S1, SH3BP4, ATG3, TAP2, PITPNC1, CKAP4, F11, GALK1, TCF12, VEGFB, PRPS1, CHD2, NDUFA3, LBR, SLBP, CPNE8,
CXXC5, CCN4, COLEC12, OSBPL1A, CFD, DYNLL1, RACK1, FUS, JUP, NOL12, ZFAND6, KIF20B, ASPH, SARAF, SORT1, LY6H, F10, SERPINB1, CRABP1, ARL4D, ANK2, ABCA5, MAPK7, NUCKS1, STEAP1,
ASGR1, GTPBP2, FETUB, STXBP1, PRKCQ, FRMD4A, PCP4L1, HMMR, SOX4, MYB, FKBP11, HLA-G, NAPEPLD, BLOC1S6, MTPN, CCL17, IGFALS, LIG3, AMFR, IMPDH1, TULP3, ANGPTL6, EYA2, SDAD1, CENPQ,
MELK, MTHFD2L, QTMAN, PDE4DIP, TNFAIP1, RAB1A, PRMT3, SEPTIN8, SEPTIN6, CD2, P2RY2, CREB3L1, PPM1K, FKBP8, FTL, DGAT2, MYL9, ELK1, CXCL3, TRMT44, UBA6, NR6A1, SREK1IP1, KCNK15, PPP4R2,
LIMD1, MDP1, CPNE7, SOCS7, NEURL2, DAG1, SLK, MYCBP2, F12, BRD2, SLC27A5, GALM, TRAF5, LYPLA1, ZAP70, INA, EDEM1, GNL3, NEXN, PLEC, AACS, CRYM, MYOF, PNPLA8, DAP3,
NFATC1, GRB10, LGALS3BP, TCF19, NQO2, IDH3A, CTSC, LRP6, GALNS, RASGRP2, CEBPZ, WDR3, MRPS12, ATP6V0A2, SPATS2L, TRPM6, CLPTM1L, ANGPTL3, RHOJ, SUMF1, SLCO4C1, AP3D1, RIPOR2, SLC25A45, NANOS1,
SLC6A18, SMARCA1, TRIM32, PDXK, CCKBR, GTSE1, IL13RA1, NPR3, MYO1B, C5, TMPRSS2, CFB, SORBS2, HNRNPAB, PDPN, COX6C, SLC47A1, SMAD7, TMEM158, TAF1D, MPEG1, RPL15, SLC12A1, SRPX, ITPR2,
CYP39A1, FKBP1A, NR5A1, HSD17B3, CKAP2, LUM, IER2, IL7, ARC, CSF3, ESR2, FKBP1B, UFD1, N4BP2L1, KCTD12, SLC12A4, UBE2L3, PTPN3, FZD5, AGPAT3, ARID5B, DNAJA4, IMPA1, GSPT1, MBD1,
PRKCI, SLC41A2, IFNB1, NTF3, SELENBP1, CCNB2, LY6G6C, CNKSR1, MSI1, ZBTB18, ADCY8, SLC6A20, MXRA7, CSRNP2, ULK2, ACSF3, HSPB2, FUT4, GRIK3, NUP62CL, UROS, SPIN4, DHRS1, SLC43A3, MTHFS,
IMP4, EIF5B, STRIP2, MOV10, GRHL1, SH3PXD2A, UGT2B28, PHLDB3, GINS3, PM20D2, MYL10, SP110, AURKB, PTTG1, CYB5A, ERCC4, NOX1, WARS1, TRAF1, SHH, GRIA2, HADHB, POLA1, ALDH7A1, PRKN,
TNFRSF19, ELOVL5, ACOX1, CD9, ADRB3, RESF1, ILF3, RASL11B, PLEKHF1, SSR1, JMJD6, MEST, SLC38A4, MID1IP1, CYLD, CRYL1, SON, LMAN1, ALDH4A1, SUMO1, C7, DDX3X, PSPH, HPX, SULF2,
KRT5, UBE2I, HTR7, MAL, HNF1A, ADRA1A, DCX, HCLS1, HNRNPD, C4BPA, GRIK1, NOD1, DIXDC1, TRMT1, MPC2, CBLL1, WDR6, LHFPL2, TTLL12, PURB, FAM110B, UNC13B, ROBO4, PAK6, LYSMD2,
ABHD11, EFNB3, RARG, ABCD3, EFNB2, MLH1, NDC80, FMO5, EHMT2, CD52, NOP56, TCN2, GNG11, DDT, FGL1, ENPP3, SMARCA2, L1CAM, PPM1B, PPP2R2A, RPS8, CYP4X1, NEUROG1, ACAD10, PSTPIP2,
TMEM184B, RAI2, ENPP4, AAK1, PWWP3B, DTX3, RPL7L1, ALDH1B1, MAPKAPK2, LCK, TRPV1, ADCY5, VAV3, CDH17, RNASEH2A, SIAH2, DAPK3, CST6, CNTF, GULP1, SLC19A2, SNX10, HACL1, TCF3, MANF,
UBE2B, OXCT1, GULOP, HES6, GLS2, SLCO3A1, RSRP1, PNPLA3, EFNB1, WNT10A, NACA, TCEAL9, OS9, HNRNPC, DCAF8, REST, RSL1D1, POU3F1, SLC30A10, RCC2, CELSR1, NCKAP1, PGM2, SLC25A23, NELFE,
IL18R1, MTA1, MTAP, WASF2, GYPC, PPP4R3B, SRSF7, TM6SF1, BICD1, LAMTOR2, BET1L, PLK3, INHBB, IL7R, NFIL3, EVI2A, PLOD3, USP14, HIPK2, SLC13A2, PNP, GAB1, ATP5PD, NHERF1, SULT1C2,
CGA, SET, RBM39, DPYSL4, SLC25A20, PSMC1, IMPDH2, MEOX2, SPARCL1, ID4, FMO3, DAPK1, HP, P4HB, NUSAP1, CLINT1, KCNA1, CRADD, MIR22HG, AGXT2, PLBD1, KPNA1, SNN, MXD4, AGPAT4,
TTF2, MSRB1, STRBP, MPP7, KIF2A, GTPBP4, CLEC11A, SLC16A4, PJA2, RAP2B, ERMP1, TPST1, SBNO1, TINAGL1, DYRK1A, SEPTIN9, QPRT, TMEM98, PLCB3, TNPO1, JADE1, ST6GALNAC2, ISG20L2, NKAIN1, COL9A1,
EDA2R, SECISBP2L, OMA1, TSN, MTHFSD, TUBD1, CLN5, NDUFA8, SNX2, HPDL, ADCK5, PRRT1, PXDC1, RHNO1, SPATA2L, GRAMD1C, YIPF3, TTI1, GRIA3, MGST2, CPLANE2, PDILT, NUCLEOLIN, GUSB, CXCL14,
KNOP1, SPNS1, SMAP2, CFAP97, CADM2, FANCG, HNRNPA1, LIN7A, CBX5, GART, HSD17B11, CTTN, COTL1, MFAP4, IMPA2, FNBP1, RBBP8, PDYN, MAFG, TNFRSF9, CPEB3, CMTM6, EIF4E2, RPRM, BMP2K,
RNF145, USPL1, MUM1, ETV1, CEP57, MCC, TOMM70, NR2C1, CORO1C, TAOK3, FASTKD4, SUV39H1, BTC, ZCCHC7, NDUFS2, PEX2, RRAGC, AMPH, DEPTOR, RERG, DVL1, PPM1G, COPE, ELOVL7, UNC5B,
SERPINB9, MAPK13, RHOU, SP3, BMP1, PSMC6, POLA2, ST13, TGFBR3, FCGR2A, MSX1, GDF10, RPL6, FGF9, EIF5A, RTN4, SCP2, LIFR, AKR1B10, CDK6, RET, BCL2L12, DOCK2, TMBIM6, GAL3ST1,
DMTN, LST1, DAZAP1, PLEKHH2, GLB1L, TCFL5, AVEN, ATG10, TCF7L1, ELL, CBLN1, GATA5, HS2ST1, THNSL1, TMEM64, REEP4, NUDT21, CRYBG2, ECEL1, ZRANB3, CSTF2T, TMPRSS3, PPIB, COL6A2, TGFB1I1,
RPA2, AGO2, SLC7A7, CAMK2N1, CYGB, DHRS2, MPG, ADH5, MDM4, PSMC3IP, IKBKG, FBL, HLA-DQB1, HAGH, ADIPOR1, GPC4, HLA-DQA1, KLK6, CAPZA1, PRMT2, WFDC1, AUTS2, NDC1, ABHD6, BLVRA
